Organism: Arabidopsis thaliana
Source: Plant Cistrome DAP-seq (O'Malley et al. 2016)
Assay: DAP-seq on PCR-amplified, unmethylated leaf genomic DNA
Peaks: 4819
Target rule: peak summit from 1,000 bp upstream to 200 bp downstream of the gene start

Genes with a peak near their start (1912):
UMAMIT36, AT3G15940, AT2G36140, AT5G41060, AT5G61190, CRK3, AT3G22770, AT3G02335, THIC, ACA2, AT5G35735, AT1G13640, AT5G11280, AT3G06320, FKBP13, AT3G61960, RABG3B, NPQ7, AT3G56390, SPY, AT1G52342, AT5G27920, KUP3, LHB1B1, CEJ1,
scpl1, AT3G09550, AT1G77040, HDA9, AT4G29950, AT5G44568, AT5G38500, MRL7, AT5G65260, AT5G42510, LHB1B2, PIN7, AT3G29230, RLP26, CTF7, FHY1, AT5G52430, CIPK16, CDC27a, AT5G15120, AT2G37660, AT1G58265, AT3G08780, PMDH1, RPC14,
HAC2, BZIP53, AT2G46520, AT4G33905, ACX2, AT2G39390, DER1, KCO1, GSTU1, AT5G67220, AT3G48240, AT1G51645, AT3G45560, ABCG17, ATL5, AT1G07990, AT1G06010, AT2G24550, AT3G23700, NPY3, AT5G19390, RPD1, AT1G71180, AT5G60710, AT1G63240,
AT3G01850, AT3G24518, AT1G77640, AT5G02220, GLR2.4, NAC006, AT1G18770, AT1G27150, LEA, TRM25, AT3G52060, LPA3, AT2G35605, ATK3, BAM4, AT5G64970, NAC032, STP14, YCF37, AT3G51200, AT5G66790, AT5G04270, MCCA, AT3G52760, AT5G15030,
APC11, AT5G58800, MLO11, AT1G21510, AT5G42500, AT1G21610, STP9, AT3G23060, WRKY51, TBL9, AT3G49820, DUF6, ABCC8, AT1G07030, GS1, AT4G16630, CYP81D11, AT5G17000, DIM1A, AT3G46470, eIF4E3, AT5G65535, GH3.4, DREB2C, AT1G16500,
AT5G59230, APM1, SPHK1, DOF4.7, QWRF2, AT1G28700, AT1G67855, AT3G16310, AT1G73210, AT4G33770, RTM2, RH1, AT5G23280, AT1G33430, CDT1B, BRXL4, AT1G06360, SEC22, ALS3, HDG3, RPB5E, MAX2, AT1G29120, ISA1, AT4G22230,
AT2G41610, PSAE-1, EC1.2, CYP72A13, PRR3, AT1G06030, AT1G27921, DMP7, AT4G11355, AT5G46295, CNX7, AT5G07870, BBD1, SPA1, AT2G22760, RFL1, AT3G51730, PLAT2, AT1G10340, AT3G26235, WIP2, AT5G63290, CYP89A6, AT2G48030, AT1G34420,
AP3, A/N-InvA, TRX-M4, MYB61, MPK20, BBX28, AT3G16560, AT3G12870, YUC8, AT5G22490, CAT5, AT1G30630, AT2G22530, AT3G11395, HCF152, LHT7, TRS120, GRX480, MUR1, SDG14, ISU1, NF-YA1, AT5G45745, AT3G02370, GBF2,
MAPKKK17, AT2G16980, AT4G34690, CP1, ABCA7, AT1G68526, AT4G26480, AT5G54870, RLP1, AT1G31150, AT4G13010, XTH9, HFR1, AT1G21810, AT1G20500, AT1G09920, AT1G20490, AT3G13224, AT2G28940, AT5G35910, AT5G59740, RPS15AD, AT3G09010, PYRB, AT5G62760,
RVE2, DWA3, AT1G13470, ANTR2, MPK3, AT4G28290, AT3G03420, AT1G69890, AT5G62820, ALPHA-VPE, CID6, AT1G73180, TAF14, ABCI17, AT1G42480, AT1G78230, NPG1, AT2G46630, AT5G67410, AT2G29810, AT3G49970, AT5G55570, CPISCA, KNAT4, AT3G21460,
AT1G59790, AT3G58290, AT4G02450, AT3G29240, AT3G13340, ALMT9, AT1G16790, HB32, AT3G05770, MIR172b, OPR1, WRKY62, AT3G19530, RAC2, PFD6, AT5G35690, ACS9, AT4G20250, CYP71B14, GI, AT3G25290, AT3G10680, ATG8B, Y14, NTL8,
AT1G77145, NIMIN-3, GSTU21, AT5G14120, AT1G03440, AT4G17900, GIP1, AT5G03400, BZIP49, AT4G14020, FKD1, LHCB6, AT2G29430, AT3G07540, AT5G51110, CCP2, AT1G54310, c-NAD-MDH1, AT3G03290, AT2G15960, AT1G47970, AT5G40660, AT5G01070, AT4G38410, AT4G00752,
AT1G26090, NPR3, AT5G24810, CLE42, AT4G26095, NAC012, AT4G16447, PTR2, P40, CXIP4, NUDX25, AT4G38810, AT5G01542, AT5G41050, GATA15, UGT85A1, AT5G04460, EIF4A1, VIT1, DJ1A, MAPKKK7, AT4G25260, PERK14, AT3G59765, GRP19,
AT4G16748, AT3G25597, AT5G27760, AT2G46360, AT1G19200, RAS1, MGT1, ECP63, AT3G22723, AT3G63020, AT4G36850, AT1G11230, AMT1;5, AT2G22180, AT1G20890, AT1G04420, AT1G33820, FEY, ATATH8, TOC1, AT1G65130, AT2G33490, AT1G37000, LAC13, UMAMIT3,
AT4G15955, SPS2F, AT1G79170, AT2G38010, AT5G66050, AT1G72550, AT3G55520, UBC18, AT4G29260, AT5G21940, AT3G50730, AT3G01570, PRS, CNX1, PKT3, AT3G27831, AT2G41600, AT5G66740, MRPL11, AT3G12440, AT5G45690, AT4G17940, AT1G30580, AT5G24820, AT5G59770,
AT5G52750, MAP70-2, AT4G16060, AT1G65250, HAI1, SYP61, AT2G37478, AT5G18850, HEB1, AT4G32440, AT2G46375, MNS2, AT3G11530, DHAR2, AT1G01225, AT5G45200, AT3G11800, RAB28, BGLU25, AT4G08210, AT5G18740, Plsp2A, SHL1, AT2G14290, AT5G02090,
AT1G76360, MYB3R-3, AT1G60130, AT4G23880, CSP3, AT5G18190, EMB269, SIB2, AT1G65240, INDH, AT5G22430, AT4G01140, DMR6, GATA27, AT5G64490, AT5G24460, DMS11, AT2G01275, IQD5, AT1G20225, PSY1, AT5G49860, IGMT5, RVE1, AT3G53380,
AT5G10980, CIPK15, AT3G03410, AT5G22190, AT4G09750, AT3G10510, PMDH2, DIS2, NUDT2, AT2G28200, AGL46, AT3G12130, CKS, LBD1, UMAMIT32, AT3G12430, HON5, AT2G03000, AT5G44410, AT2G25430, AT4G15740, PSB28, AT4G05497, UGT73B1, AT3G59330,
AT5G38000, AT2G15695, HON4, AT3G26360, AT4G15010, AT2G39430, AT5G03820, WRKY75, AT2G36300, AT3G46390, AT3G25060, AT4G19420, AT4G12050, GolS6, WRKY54, UGT73B3, AT5G64910, AT5G11930, AT2G46535, PIP5K6, AT5G14470, AT5G49555, AT1G75740, AT1G06000, AT5G02025,
TPR6, ARL, LTO1, AT1G75335, AT3G02315, AT5G09560, AT4G21500, CDF2, AT5G57650, AT2G33640, AT1G78410, AT3G03080, SQS1, AT5G37690, AT5G49560, AT2G42365, POM1, AT5G64170, AT1G60095, AT2G29800, AT5G19729, AT5G39770, MIOX1, HTB9, ASY3,
AT3G02430, UGT75B1, FOLB2, RMA2, UGT72B3, TCH2, AT5G03980, AT4G11190, RKP, ERF12, AT4G20080, MIR416, AT1G08670, AT5G50460, AT1G19680, SFP1, NF-YB11, AT1G25375, AT4G12830, PRR7, AT5G16140, GRI, AT5G44060, AT4G23493, GulLO3,
AT3G04820, AT5G40945, AT5G45630, GSTU7, FUT4, AT4G14900, SQE6, AT1G72820, ROPGEF7, AT3G54190, AT3G44950, AT1G26790, OTLD1, AT3G15290, AT1G05340, SPHK2, BXL3, AT5G11700, ALKBH2, PID, PCAP1, AT3G26050, SKIP5, AT5G39970, AT3G28430,
AT1G65140, LHCB2.3, AT1G17850, TTA2, AT4G23530, AT3G62320, CKX7, CLE27, IKU1, SYP121, EME1B, AT2G37960, ERF2, AT4G37480, NHX3, AT1G18773, LPA1, AT2G48020, AT2G25737, AT1G14310, ETFQO, AT5G42570, AT5G41890, AT2G01630, CESA1,
AT4G36820, SIB1, APG5, AT3G62860, AT5G17073, SWEETIE, AT2G36780, WAKL2, AT3G53402, ACR11, RPL10B, CCoAOMT1, AT2G43390, AT4G10500, AT5G03100, AT3G52040, SIP1, AT1G17450, KNATM, PSI-P, AT1G62870, AT1G18270, AT5G44569, AT2G39920, AT5G53440,
ASPGB1, AT1G15120, CRK36, AT5G05220, TET14, AT3G55690, AT1G49850, HB-7, CNGC3, HHP5, CPSRP54, AAH, AT2G03740, EXO84B, AT2G36261, AT4G30260, MPK15, CCB3, DAL1, AT2G39170, AT1G48180, ACR6, AT3G06750, PYL7, AT5G44760,
AT4G32378, GRP2, AT5G09840, AMSH1, AT2G43120, FLS5, AT2G04395, TIM10, AtCaN2, U3D, CCT2, AT1G26900, AT1G48820, AT3G01960, B70, AT5G64650, AT5G09820, 4CL1, PTAC3, ARI15, AT1G18130, AT1G19650, AT1G27461, ALDH2C4, SMB,
STY17, AT5G02811, AT4G25620, AT5G59990, NAC089, AT2G41710, UCP3, AT1G73885, CWINV5, MIR391, CIPK12, AT2G05530, AT5G18200, AT5G66520, AT5G09370, AT5G57655, AT2G31432, AT2G19410, AT1G74140, AT2G47710, AT1G76600, AT3G25727, AT1G62070, AT3G50690, AAP7,
AT4G13030, CRK2, EMB2271, FH6, AT5G53600, AT5G03010, CYP702A2, AT5G65533, TBL27, ST2B, SNOR37-2, AT1G06240, XF1, EDA9, ARA4, IDH-V, AT1G47330, PDIL1-1, UGT88A1, IAA16, UGT73B5, AGC1.5, AT2G44304, ACR12, AT5G54760,
GAMMA CA3, AT3G06590, ATLP-1, AT2G06500, AT3G12370, AT1G15830, RHL2, AT1G18871, AT2G01580, AT4G24530, AT1G68430, CYCD7;1, AT1G78910, AT4G28890, AT1G80530, PP2-A15, AT2G43340, AT1G72510, ORP1C, AT4G12370, CALS1, AT2G37480, AT3G42148, AT5G40670, GGH3,
AT1G55590, AT1G48750, AT5G67010, hemb2, NDT2, CMPG2, RCI3, TOZ, FBS1, AT4G00905, AT2G12461, MEE65, AT5G48240, AT5G35526, UPL7, AT3G50850, AT4G35170, AT5G48690, AT3G50651, UGT76B1, AT1G56145, AT4G17612, NAGK, AT5G49990, ATAF1,
LBD31, AT2G27660, FNR2, AOX2, KCO3, AT3G14910, ATAF2, AT3G51980, PSBO2, SRF2, AT5G14080, LACS7, ASP3, AT5G57567, AT3G50910, AT4G10730, AT5G16980, AT4G31330, LBD18, AT2G32795, MEF18, BAK1, AT1G14330, AT3G56140, AT1G52820,
AT1G62420, AT3G04970, AT2G21030, AT5G05550, AT5G47180, PRN, AT5G54865, AT1G77405, EMB3120, AT5G01760, AT3G57570, PA200, AT2G47640, APR2, AT4G35670, BPC3, AT5G66910, CPI1, PP5.2, WRKY46, SDC, AT3G62780, AT3G01572, AT2G27340, CYP76C1,
AT5G38200, CYP96A5, AT1G61200, TBL42, AT5G15500, WAVH2, AT3G14067, AT1G63290, AT5G11870, AT2G10260, AT5G23405, GolS10, AT1G24530, AT5G24210, AT4G21920, CLT1, AT4G27900, SAR1B, AT1G80910, AT2G31740, AT5G63300, AT1G32172, AT4G01865, AT5G43550, CBL1,
AT3G01860, ATG8E, AT1G22110, AT2G39950, AT4G16140, AT5G38460, AT4G32375, AT5G66780, FRS3, AT3G51990, AT3G13930, CSLE1, AT2G40480, AT1G60640, NIMIN-2, ATS1, AT3G61755, AT1G73390, AT4G38280, AT1G78995, AT3G05425, AT4G03540, AT2G38510, AT2G28625, AT4G21926,
p24beta2, MLP165, AT3G05080, HAE, AT1G14686, CRR3, OTP81, ALF4, AIG2L, AT5G65120, AT5G60250, AT4G25180, AT5G25930, EIF4A-2, GBF3, MYB105, BGLU4, IQD22, AT5G64480, AT4G19140, PABN1, AT5G56452, AT1G09460, AT4G23882, AT4G14490,
AT5G61820, AT2G42750, AT5G52960, AT4G01335, AT4G32380, AT1G77810, PEX12, CYP712A1, AT4G10940, EMB2766, AT2G42955, ATB' BETA, ITPK1, HCF109, CPK5, AT1G04650, AT3G57970, AT5G51830, LSU3, ACDO1, FKF1, MT1B, RIPK, AT3G48480, AT4G15020,
FIM1, AT5G09800, AT1G07210, AT3G22410, ZIP6, AMY3, KCO2, APR3, STR18, AT3G61930, AT1G16870, AT2G47720, HSL1, THA2, AT2G27480, AT4G11210, AT4G26810, AT2G29360, AT4G29905, DSPTP1, AT5G18065, AT5G58400, AT4G32295, NAC076, SAH7,
LYK4, FAD6, AT4G26450, AT4G34180, MIR159a, IWS1, AT1G25400, AT5G02160, TRFL8, AT5G51280, AT3G24180, MEF20, AT3G23080, HSA32, AT3G46240, PETE1, AT1G80850, MAPKKK6, bHLH071, AT3G63510, TAR1, AT3G58320, FRL2, AT5G65540, AGT2,
AT4G36790, AT5G14980, AT5G49540, LEA7, AT2G31945, AT5G65130, AT3G04330, SNX2b, AT3G27884, AT3G09540, AER, IBR10, ATZW10, MBD4, EXL3, AT5G04500, AT3G61035, AT4G14620, ARI11, AT5G08230, AT3G27400, MEE18, AT3G01160, AT1G22067, AT5G51310,
AT1G79710, AT1G62181, AT4G08550, GTL1, AT5G16740, AT2G44020, AT1G63880, APG8A, TSF, UVH3, EBF1, AT5G64550, TIM17-1, GH9A1, UBC31, AT4G11350, PUB9, AT5G10590, AT2G41945, AT3G17940, AT1G03270, AT1G09800, BBX27, NF-YC9, AT1G52590,
AT5G56590, AT1G03140, HB28, CRK27, AT3G16020, PDV2, AT4G14622, AT5G56800, KRP6, NCBP, PC1, AT5G24060, NF-YB5, PPC1, AT2G28720, AT4G29960, LDOX, ABC4, HSI2, AT4G33100, AT1G20970, AT3G28040, HUB2, AT3G61270, REV3,
ASIL2, AT4G08630, RCA, AT4G26240, AT4G03610, ABA1, TTL, FSD1, PUP11, MRL7-L, AT2G46290, AT4G06701, RFNR2, AT4G14272, KAI2, AT1G76010, AT5G42680, AT1G53010, AT2G15320, AT5G47190, MAC5A, AT2G18190, GPX6, AT3G05860, GUN1,
AT3G11825, PCME, AT1G19660, AT2G33710, EDR2, HYR1, PRPL28, AT5G64980, AAE14, AT1G51355, FLC, AT1G23440, AT1G09660, CYP72A15, PATL1, AT1G14130, AT5G61830, AT5G53490, AT5G23650, LURP1, GRXS13, AT4G22285, SERAT2;1, AT1G79160, AT4G38401,
AT4G16745, GUN4, AT5G18980, ABCC3, AT4G21240, AT5G54540, AT1G12440, AT4G35980, PAP24, AT5G24940, WAKL4, UNE5, AT1G68500, emb1441, HVT1, AT1G72390, AT1G15470, ABO6, AT2G34355, AT3G46020, ASG3, AT4G22870, ZIGA4, AT3G53400, AT1G11300,
EXO70H7, STY8, AT5G44830, PUP10, AT3G58450, MFP2, AT2G22880, P5CS1, MRL1, AT2G35880, AT5G40290, AT1G63950, BAP2, PSAE-2, AT5G67020, AT5G07090, CYP705A5, AT5G05250, AT5G23640, AT1G03520, ARGOS, AT3G57020, AT3G59940, AT1G59885, NIMIN1,
NdhO, AT5G14390, ABCG40, AT1G78020, AT4G24160, AT5G19570, AT2G28730, AT1G03810, AT1G02210, AT2G03300, RGL2, TGG1, AT2G21340, AT1G77020, AT4G09040, AT5G21125, CER1, AT1G31790, AT2G44310, MIR158a, WR3, AT3G06070, AT1G73560, AT1G75730, AT5G23890,
AT5G17100, AT2G37750, AT4G30060, EDA31, AT5G25070, AT2G20670, CORI3, AT5G63520, AT4G19829, AT1G10150, AT5G43020, RIBA2, DGK2, AT2G32910, TRY, AT5G04020, AT2G31850, AT3G17950, DAA1, GAMMA-H2AX, AT3G20340, emb2386, AT2G20620, AT2G44410, AT2G20360,
AT3G30160, HSFA3, IQD27, ABCG43, MGT7, AT3G59150, CDF3, AT2G39000, AT1G65720, AT2G17695, IRX14-L, AT2G34340, ZIP7, AT5G17090, MTA, AT5G03350, BRXL1, HEME2, MGH3, FLP1, AT1G26665, HWI1, TADA, AT1G30640, LBD11,
ARR9, AT1G32970, AT2G18876, AT2G02410, THH1, AT4G13180, GLR2.2, ACA5, AT3G58080, SWEET7, RLK902, TIR1, AT2G18360, RPF3, AT4G35720, AT5G23180, DHDPS1, AT4G02320, SMO1-2, AT4G17540, AT2G18240, GGT4, AT1G26680, AT5G07170, AT5G26070,
AT1G77220, AT5G57100, AT5G14990, AT5G16375, PTAC16, AT5G46390, AT5G01030, SPPL2, AT4G32750, PGR5-LIKE A, AT2G27330, NAC004, AT2G44300, SEN1, AT3G48390, ALP, GSTF8, CIB22, AT1G04555, CYP71B3, AT5G13900, CCP1, ABO3, PLPB, AT1G73480,
AT3G16280, IQD13, GRP3S, SKIP6, AT4G34140, AT1G10020, AT1G25550, APK1A, AT1G13160, AT4G28815, AT2G42150, AT3G22440, PSRP3/1, AT4G28380, AT5G24490, AT5G55045, AT2G29880, Fes1C, CYCT1;2, AT1G11880, AT1G52600, AT2G35840, AT5G63130, AT4G01040, AT2G05430,
AT4G04370, AUG1, AT1G31720, AT5G60400, AT5G63190, AT1G67875, VAB1, AT5G03406, AT2G24140, AT2G14520, ABCB3, AtATG18a, AT5G20580, AT3G16990, AT5G67200, AT5G19240, AT2G40600, AGC2-1, MRE11, AT2G32905, AT1G21670, AT3G11110, RAD9, NUDT10, CYP71B24,
AT3G59270, APK2B, GSTU25, AT5G62770, UMAMIT20, AT5G64552, AT1G64130, EMS1, CLE3, UGT73D1, CDSP32, AT2G39782, AT4G02940, AT1G30170, AT2G39870, AT3G11100, VTC5, AT5G54980, AT5G54860, SUO, AT2G23067, AT1G53550, AT3G05155, AT4G09110, AT2G46495,
AT3G05937, ERF15, BRU6, CPL3, AT3G06220, SULTR3;1, AT5G39730, LACS9, AT2G47010, AT5G65925, HIT3, JAC1, AT2G43480, AT4G00085, AT3G42150, AT3G49980, UGE1, LBD39, PUM19, AT4G28790, DOGT1, AT2G21040, AT3G13335, AT3G17152, AT3G52690,
AT5G62620, ABCA4, AT3G15548, PI4K GAMMA 7, AT3G22700, AT2G46810, AT2G40350, ENDO5, AT2G41950, AT5G07600, OFP7, NIP2, PBA1, AT1G26799, AT1G61370, TAS3, MAPKKK18, ETP1, AT3G11780, AT2G29628, RABA4a, AT1G64255, AT2G41342, AT1G27420, AT3G11560,
CYP89A5, AT5G17250, MYB43, AT2G29770, ATP3, AT4G28800, GSTU22, AT2G44800, ROH1, AT1G23700, ACD32.1, AT2G35310, CPFTSY, AT1G21680, AT2G21760, AT1G29640, AT1G19960, AT3G60490, IAA9, AT4G38480, AT5G64220, ATRER1A, AGL14, AT1G03150, AT-HSFA5,
AT3G14380, JAZ3, GPP1, AT5G18790, ESL1, AT4G08330, GSTL1, GLR1.3, AT5G56190, PPa2, AT2G31690, AT4G00695, CLT2, AT1G51540, AT5G24580, ROP9, PANC, AT1G06070, AT3G05430, AE7, TSO1, AT3G13525, scpl29, MIR158b, AT1G72230,
AT3G04130, AT5G13760, AT5G46380, SPT42, PSAN, AT3G08670, AT3G53390, AT1G76800, TIL2, AT2G02610, AT3G06870, AT2G28480, AT4G35130, AT3G01329, TPPG, SESA5, AT5G46595, AT2G39865, AT1G59570, TRM17, HPR, AT4G01810, AT5G04730, GAMT1, AT5G66770,
TPK4, ERF10, SIZ1, ATSYTF, CYCP4;1, AT2G46300, PR1, MEE15, AT5G39250, AT3G59580, RLP57, AT5G45180, DRT112, AT1G80230, AGO1, SWC2, AT1G14240, AT2G13272, PRP2, ABCB28, LOG5, CAT2, RSW10, AT4G24100, SRF3,
TLP1, AT4G34840, AGT3, CAM2, AT2G01023, AT1G73875, RPL27, JP630, AT4G34630, ABCB16, WAV2, AT5G45660, AT1G33102, BHLH92, AT1G12050, NIP1;2, AT2G46550, AT1G68670, AT4G31510, AT1G73570, AT4G14500, HUA2, AT4G26310, GSTU19, AT1G51210,
AT5G04750, PGLCT, POP2, AT5G56120, AT4G13530, BZIP27, PIN5, EDA8, NAC047, MAKR6, CRR22, AT1G65270, AT4G18820, AT1G23040, AT5G44440, AAE7, AT5G50370, CYP705A20, AT4G23103, EMB2771, AT5G07860, AT1G63860, AT1G50590, TBL22, AT5G25080,
GDPD2, AT1G61970, PRR5, NADK1, AT4G36550, SARA1A, FZL, AT5G66270, AT4G21310, CYP704B1, AT5G52220, BOR4, AT3G22940, AT2G46995, AGY1, AT1G75280, AT4G20760, AT2G12462, AT3G15550, bZIP52, AT4G01130, GEA6, MYB22, AT3G29033, PFI,
AT1G16670, AT1G20132, SESA3, AT2G34970, CYCD1;1, AT1G67105, ABCI21, AT2G40430, HTB11, AT3G25233, AT3G14880, AT2G23790, AT2G24440, ARP8, 4CL2, AT4G38405, ATG8G, AT3G20690, FMO, AT1G44960, AT2G44030, AT1G53660, CNX3, AT2G39210, AT1G55820,
TOC132, CCR1, AT3G04830, AT3G52070, SSI2, AT5G26110, AT3G11165, RTFL6, AT1G69170, AT5G52950, AT5G17750, AtS40-3, PRA1.A3, WRKY67, MKK8, AT5G45700, AT2G36030, AACT1, AT4G35360, AT3G47370, AT1G76580, CRT1a, TPS8, AT4G24630, AT4G29850,
AT2G38970, NAC014, AT2G15950, AT2G29260, AT3G50650, DIN2, AT4G12115, NRP2, AT4G15620, MEE3, AT4G20230, AT5G44375, PSBX, AT1G26200, AT2G21960, AT5G32440, AT3G20898, AT5G15510, DEAR2, AT3G28590, UGT73B4, AT2G37470, AT4G30760, AT1G28135, DVL21,
AT5G24480, SQP1, AT4G28703, LHCB4.3, TTL4, AT4G22592, CBR, AT1G04700, BPM1, DGD1, AT1G26762, AT3G13310, GMI1, AT3G60480, AT3G14170, UBP1A, UNE18, RPS2, AT3G48237, DJ1B, RBCS3B, AT5G63120, AT1G18335, RIBA3, CAF1b,
MIR164c, AT5G44860, AT5G06220, AT1G19880, NPR4, ZYP1b, AT5G64500, AT1G68580, TAS1A, AT5G49525, AT4G37895, AT2G23960, AT3G01170, HISN5B, TAS1B, AT2G38646, AT2G22610, AT4G29200, AT4G18920, AT5G37980, SRG3, RAB1A, SPK1, TRM34, AT4G19550,
AT5G22560, AT1G34050, AT3G45530, AT3G02420, AT1G03260, CYP71A13, AT1G56085, SCO1, AT4G32480, AT3G25240, AT5G64180, AT1G69150, RDR1, RANBP1, MYB30, AT3G62422, MIR419, CSLC6, AT5G26060, ELF4-L4, AT2G18370, AT3G27360, AT3G21781, SAD2, AT5G62420,
NAC102, CSLA11, WRKY47, RLK, AT2G01640, AT2G25310, AT4G36600, AGL8, SFH12, BGLU44, RALFL32, TPR2, ABCB21, PDIL2-2, AT3G53040, AT3G26470, AT1G22600, MIR165a, AT2G23200, AT4G17200, AT5G39350, AGL30, AT1G02020, AT3G22560, RHD6,
STV1, AT3G58440, AT2G20250, AT3G29720, AT3G49140, HGO, PRA1.E, OBP3, AT5G38790, CYP71B12, UBC32, AT4G01860, AT3G02340, COR27, AT5G53360, U60.1F, AT5G35695, AT5G52901, AT5G62110, ABCI19, AT1G50732, AT3G31910, AT2G39400, AT1G06860, AT1G44000,
AT4G38310, AT4G14100, CPK15, AT1G11320, AT3G08790, AT3G63233, RAB1C, SETH1, AT5G45740, AT2G19210, AT2G17670, AT3G22690, CS26, AT1G50450, AT2G27720, AT1G17860, AT2G23890, AT5G59960, AT1G05785, AT4G03150, AT3G12460, AT2G36632, AT3G46270, AT5G47590, AT1G53400,
AT3G07760, ERF-1, XRN4, GALS3, AT2G37140, PIRL6, PRR1, HST, GLYI4, PP2-A13, SEN2, AT1G64120, AT1G27060, AT2G22145, AT3G13223, STM, CYP86C4, PUM18, ADR1-L3, AT1G27050, DGK3, GRP2B, AT1G69485, VHP2;2, AT4G33110,
ERD2, AT3G11830, AT2G29780, AT3G55680, UMAMIT19, AT1G77932, MYB5, FIB, GCN2, AT3G05260, AT5G22210, CPL5, AT2G24250, SRPK4, AT3G21600, PNC2, AT1G60080, HDG12, AT1G58310, AILP1, AT1G20230, AT1G03670, CBF4, AT1G52325, AT1G46554,
AT3G28370, AT1G53025, SOUL-1, AT1G05860, AT5G03830, TIN1, REN1, AT2G40400, AT4G14600, CIPK25, AT5G22450, Tic22-III, AT1G07280, AT5G15220, AT2G41020, MUR3, AT5G55950, AT1G17345, AT1G48960, AT2G11778, AT4G32760, AT3G10750, UNE11, ARD3, AT3G49790,
WRKY70, SSP5, AT1G11480, AT1G67250, AT3G18350, AT2G36145, AT1G68300, AT1G67238, ATS9, FACE2, AT5G08400, AT1G70740, ORG1, AT5G39120, AT3G11690, AT1G03940, AT3G04732, AT3G58830, AT1G72800, AT3G02330, FAD7, AT4G33980, AT3G20555, AT5G43211, CYP97A3,
ETR1, WNK6, MAPKKK14, AT1G77780, AT3G61750, AT2G13125, AT3G61260, AT3G44190, MS5, AT1G66110, AT2G18520, AT1G76020, AT4G33560, AT3G28510, TCP15, AT3G27680, ENODL7, MBD7, AT3G42160, ULP1D, AT1G12451, AT5G46130, AT3G04650, AT4G11990, RABA1c,
EXLA2, LOV1, AT1G52680, AT3G09870, CLH1, BEE2, PDR2, AT2G43240, AT5G04680, AT4G25170, TRFL3, ABCA3

Regulon: TGA10 binding targets
Family: bZIP
Product: bZIP transcription factor family protein
GEO sample: GSM1925779
